tachykinin receptor activity
Danio rerio, Gene Ontology annotations

Combining with a tachykinin neuropeptide and transmitting the signal across the membrane by activating an associated G-protein.

Identifier: GO:0004995
Parent terms: is a neuropeptide receptor activity
Child terms with annotated genes: substance K receptor activity (1)
Aspect: molecular function
Evidence codes: IEA electronic annotation

Genes annotated directly (1):
- tacr2 (tachykinin receptor 2): enables, IEA
